cytoplasmic side of lysosomal membrane
Homo sapiens, Harmonizome dataset GO Cellular Component Annotations 2023

Link: http://amigo.geneontology.org/amigo/term/GO:0098574
Set type: cellular component
Association: gene-cellular component associations from curated gene annotations
Measurement: association by literature curation

Genes (13):
BLOC1S1, BLOC1S2, BORCS5, BORCS6, BORCS7, BORCS8, CDIP1, EEF1A1, EEF1A2, KXD1, LITAF, LOC101929989, SNAPIN
